microRNA set: ZBTB7A
Species: Homo sapiens
Database: miEAA, NPInter precursor

microRNAs (1):
- hsa-mir-222
